translesion synthesis
Homo sapiens, Harmonizome dataset GO Biological Process Annotations 2025

The replication of damaged DNA by synthesis across a lesion in the template strand; a specialized DNA polymerase or replication complex inserts a defined nucleotide across from the lesion which allows DNA synthesis to continue beyond the lesion. This process can be mutagenic depending on the damaged nucleotide and the inserted nucleotide. (Gene Ontology, GO_0019985)

Link: http://amigo.geneontology.org/amigo/term/GO:0019985
Set type: biological process
Association: gene-biological process associations from curated gene annotations
Measurement: association by literature curation

Genes (24):
- DTL (denticleless E3 ubiquitin protein ligase adapter)
- FAAP20 (FA core complex associated protein 20)
- MAD2L2 (mitotic arrest deficient 2 like 2)
- PARP10 (poly(ADP-ribose) polymerase family member 10)
- PCLAF (PCNA clamp associated factor)
- PCNA (proliferating cell nuclear antigen)
- POLD1 (DNA polymerase delta 1, catalytic subunit)
- POLD2 (DNA polymerase delta 2, accessory subunit)
- POLD3 (DNA polymerase delta 3, accessory subunit)
- POLDIP2 (DNA polymerase delta interacting protein 2)
- POLE2 (DNA polymerase epsilon 2, accessory subunit)
- POLH (DNA polymerase eta)
- POLI (DNA polymerase iota)
- POLK (DNA polymerase kappa)
- POLN (DNA polymerase nu)
- PRIMPOL (primase and DNA directed polymerase)
- RCHY1 (ring finger and CHY zinc finger domain containing 1)
- REV1 (REV1 DNA directed polymerase)
- REV3L (REV3 like, DNA directed polymerase zeta catalytic subunit)
- SPRTN (SprT-like N-terminal domain)
- USP32 (ubiquitin specific peptidase 32)
- USP43 (ubiquitin specific peptidase 43)
- VCP (valosin containing protein)
- ZBTB1 (zinc finger and BTB domain containing 1)
